GO term: mitotic actomyosin contractile ring assembly actin filament organization
Species: Mus musculus
Database: Gene Ontology annotations
Description: Any actin filament organization that is involved in mitotic actomyosin contractile ring assembly.
Identifier: GO:1903479
Synonyms: actin filament organisation involved in contractile ring assembly involved in mitotic cytokinesis; actin filament organisation involved in mitotic actomyosin contractile ring assembly; actin filament organization involved in mitotic actomyosin contractile ring assembly
Parent terms: is a mitotic cell cycle process; is a actomyosin contractile ring assembly actin filament organization; part of mitotic actomyosin contractile ring assembly
Aspect: biological process
Evidence codes: IBA biological aspect of ancestor

Genes annotated directly (3):
- Iqgap1 (IQ motif containing GTPase activating protein 1): involved in, IBA
- Iqgap2 (IQ motif containing GTPase activating protein 2): involved in, IBA
- Iqgap3 (IQ motif containing GTPase activating protein 3): involved in, IBA
